ACT1
Saccharomyces cerevisiae, Enrichr library PPI Hub Proteins

Set type: proteins that physically interact with the named protein or belong to its complex
Resource: http://amp.pharm.mssm.edu/X2K

Genes (216):
ABF2, ABP1, ABP140, ACT1, AFT1, AIM21, AIP1, ARF1, ARO3, ARP4, ARP5, ARP6, ARP7, ARP8, ASF1, ATP1, ATP2, ATP3, BDF1, BIN1, BRE1, BRX1, CAP1, CAP2, CBF2,
CCT7, CCT8, CHC1, CHK1, CHS2, CLC1, CMD1, COF1, CPR1, CRM1, CRN1, CSE1, CYR1, DBP8, DEP1, DOC1, DPS1, EAF1, EAF3, EAF5, EAF6, EAF7, EFT1, EHT1, EPL1,
ERG13, ERG26, ESA1, FMP27, FPR2, FUR1, FUR4, GCD7, GCN5, GEA1, GFA1, GIM3, GIM5, GLC7, GND1, GROL, HAP2, HFI1, HHF1, HHT1, HIR1, HIR3, HSP82, HTB1, HTZ1,
IBA57, IES1, IES2, IES3, IES4, IES5, IES6, IMD4, IMG1, INO4, INO80, ISW2, ITC1, IXR1, KTR6, LAA1, LAS17, LYS12, MAM33, MBP1, MCM5, MCM7, MED1, MED4, MED6,
MET10, MGS1, MLC1, MPA43, MRPL51, MSN2, MSN4, MSN5, MYO1, MYO2, MYO4, MYO5, NAM7, NAP1, NGG1, NHP10, NHP6A, NMD5, NOP12, NPR1, NUT1, PAC10, PBS2, PCL8, PDR1,
PDR5, PFY1, PHB2, PHO23, PHO80, PHO81, PHO85, POL5, PWP1, RAD50, RAD53, RCO1, RNA14, RPB3, RPB7, RPD3, RPS0A, RSC4, RSC58, RTT106, RVB1, RVB2, RVS167, RXT2, SAC6,
SAR1, SBA1, SBH1, SEC2, SEC63, SET3, SET5, SET6, SGF29, SGF73, SHE4, SIN3, SIN4, SMI1, SMT3, SNF12, SPC24, SPO12, SPT15, SPT20, SPT3, SPT5, SPT7, SPT8, SRB2,
SRP1, SRV2, SSA1, SSA4, SSB1, SSE1, SSK1, SST2, SUT1, SWC3, SWC4, SWC5, SWC7, SWI4, SWI5, SWI6, SWR1, TAF1, TAF12, TAF14, TAO3, TCP1, TIF1, TIP41, TRA1,
UFD4, UME1, URA2, VMA1, VPS1, VPS13, VPS71, VPS72, YAF9, YAP1, YCP4, YDJ1, YKE2, YLH47, YNG2, YNK1
